Transcription factor: IRF7 (interferon regulatory factor 7)
Species: Homo sapiens
Database: ChEA3 tissue library, lymphatic
Content: genes co-expressed with the factor in samples of this tissue

Co-expressed genes (300):
IFI44 RBCK1 PARP10 HERC6 STAT2 ISG15 IFI44L IFI35 OAS2 DHX58 MX2 C19orf25 RSAD2 CMPK2 USP18 HPS1 AP5Z1 UBA7 RFX1 DDX60L OASL LY6E SDR39U1 ARFRP1 PARP12
LMF2 MX1 NDOR1 GAK OAS3 PARVG HELZ2 PHYKPL TMC6 B3GAT3 POLL MIIP MVP MAEA PNKP TBC1D10C PML APBA3 ARSA SLC25A22 XAF1 SHISA5 ABCA7 SAMD9L TCIRG1
CHPF2 STK11IP PAXX CYTH4 ZNF276 PPOX TYK2 TSC22D4 RBM42 ANAPC2 RGS14 JAK3 RIGI MICAL1 TRABD B4GALT7 DENND4B ZFR2 ARHGAP9 UNC93B2 ZGLP1 JOSD2 AMDHD2 NSUN5 CCR6
DPH7 RAB4B GALNS KLHL17 EPSTI1 RP11-460E7.8 ARMC7 TRIM22 FERMT3 RASSF7 FLT3LG GPR150 GPSM3 ARHGAP45 DMAP1 IRF9 FAAP100 SP100 WDFY2 ADAR PLCB2 MED16 PCNX3 RNPEPL1 TMEM222
SLC38A10 MAST3 GRK6 TBC1D10A MBOAT7 CIAO3 NOSIP HERC5 FCSK SHFL MYBBP1A TMEM86B ARHGAP4 SYTL1 TSPAN32 NCLN TMUB2 SLC35H1 TWF2 SNAPC2 MEI1 P4HTM TMC8 CYBC1 TBL3
ARRDC1 ANO9 PRR5 BIN1 FGD3 ZFYVE27 RHOT2 CPNE7 TMEM175 SLC26A6 SCML4 MUS81 ABCC10 CAPN1 ARAF TEC INPP5D CAPN12 SIGIRR ACAP1 MAU2 MTG1 TMEM134 PTPN6 ICAM3
C16orf54 BIN3 TRAF5 XRCC3 PGLS MIGA2 ADCK5 PNPLA6 IKBKG PTPRCAP FBF1 ABHD15 INTS11 STK10 IL16 CHMP1A OAS1 MED25 C11orf21 RGS19 IFFO1 INPP5E SNX15 CNP REC8
LRWD1 UPK3BP1 LBHD1 DPF3 MRTFA LRRC14 PARP9 EMP3 TBC1D13 SLC16A3 SIRT7 SLC66A1 ZNF707 SP140L CC2D1B IFITM1 WDR45 LRCH4 SLC22A20P ARHGEF18 MMS19 TCF25 PMS2P7 HPCAL1 ATG4B
DNM2 SYVN1 PRKD2 OGFR REEP4 MKNK2 RP3-323K23.3 ZNF524 OTUD5 TELO2 NOC4L TNK2 CCS SPSB3 TUBGCP6 B3GALT4 DDX60 ARHGEF1 UVSSA SGSH FXYD5 GRK2 RNF44 C11orf68 TEDC1
UNC13D TARBP2 MGAT1 PCED1A ACOT7 DBNL S1PR4 FUT7 TRMT2A WASH6P UBE2L6 LAT2 RP11-345J4.5 PEX16 GDF5 PSD4 PITPNM1 TBPL2 RASGRP2 DCAF15 TREX1 AC096582.9 ARFGAP1 AFF3 MOV10
PGGHG ARHGAP15 ABTB1 RARG CDIP1 CAPN10 RP11-67P15.1 RIPOR2 TBC1D10B REX1BD SEPTIN1 WDR18 CTRL SAP25 EEF1DP3 UNC93B1 FAAP20 TRADD SLC75A1 CARD8 YDJC RIPK3 G6PD TOP3B PLD6
RTEL1-TNFRSF6B TRIM11 KPTN RPSA2 RAD21L1 CCDC88B CALHM2 MAN1B1 CACNA2D4 XAB2 ZFTRAF1 IRF3 RSRP1 C1QTNF12 IGFLR1 ARPC1B ELAPOR1 TNFRSF14 HDAC10 PIGG SGSM3 BSNDP3 PWWP2B ZNHIT2 HEXD
